Gene set: Amyotrophic lateral sclerosis (age of onset)
Species: Homo sapiens
Database: Harmonizome dataset GWAS Catalog SNP-Phenotype Associations
Link: https://www.ebi.ac.uk/gwas/search?query=Amyotrophic lateral sclerosis (age of onset)
Set type: phenotype
Association: gene-phenotype associations by manual GWAS curation
Measurement: genetic association by data aggregation from genome-wide association and other genetic association studies

Genes (11):
ST3GAL3, ARAP2, ARHGEF2, IFRD1, KDM4A, CNOT2, PTPRF, NRXN3, PCSK5, CCDC192, ANKS1B
